Organism: Mus musculus
Source: Mouse Genome Informatics, Mammalian Phenotype annotations of single-gene genotypes

Genes whose perturbation gives this phenotype (38):
- Adamts1 (ADAM metallopeptidase with thrombospondin type 1 motif 1): Adamts1<tm1Hku>/Adamts1<tm1Hku> PMID:10811842
- Bmi1 (Bmi1 proto-oncogene, polycomb ring finger): Bmi1<tm1Brn>/Bmi1<tm1Brn> PMID:30906217
- Ccs (copper chaperone for superoxide dismutase): Ccs<tm1Pcw>/Ccs<tm1Pcw> PMID:10694572
- Cdk6 (cyclin dependent kinase 6): Cdk6<tm1Bbd>/Cdk6<tm1Bbd> PMID:15315761
- Crybb2 (crystallin, beta B2): Crybb2<tm1Itl>/Crybb2<tm1Itl> PMID:25245288
- Csf1 (colony stimulating factor 1 (macrophage)): Csf1<op>/Csf1<op> PMID:8788202
- Dazap1 (DAZ associated protein 1): Dazap1<tm1Pyen>/Dazap1<tm1Pyen> PMID:18669443
- Fads2 (fatty acid desaturase 2): Fads2<tm1Mtna>/Fads2<tm1Mtna> PMID:19351970
- Fanca (Fanconi anemia, complementation group A): Fanca<tm1Wong>/Fanca<tm1Wong> PMID:12913077
- Fancd2 (Fanconi anemia, complementation group D2): Fancd2<Gt(OST57859)Lex>/Fancd2<Gt(OST57859)Lex> PMID:19217432
- Fancm (Fanconi anemia, complementation group M): Fancm<tm1.1Htr>/Fancm<tm1.1Htr> PMID:19561169
- Foxo3 (forkhead box O3): Foxo3<Gt(VICTR20)1Kca>/Foxo3<Gt(VICTR20)1Kca> PMID:14978268
- Ghr (growth hormone receptor): Ghr<tm1Jjk>/Ghr<tm1Jjk> PMID:12297526
- Gja1 (gap junction protein, alpha 1): Gja1<M1Jrt>/Gja1<+> PMID:19259389
- Gnrhr (gonadotropin releasing hormone receptor): Gnrhr<tm2.1(GNRHR)Djb>/Gnrhr<tm2.1(GNRHR)Djb> PMID:34939930
- Helq (helicase, POLQ-like): Helq<Gt(RRF112)Byg>/Helq<+> PMID:24005329
- Hmmr (hyaluronan mediated motility receptor (RHAMM)): Hmmr<tm1Plou>/Hmmr<tm1Plou> PMID:25750434
- Hsf2 (heat shock factor 2): Hsf2<tm1Mmr>/Hsf2<tm1Mmr> PMID:12032072
- Inhba (inhibin beta-A): Inhba<tm1Zuk>/Inhba<tm2Zuk> PMID:10932194
- Kpna1 (karyopherin subunit alpha 1): Kpna1<tm1.2Yyo>/Kpna1<tm1.2Yyo> PMID:21371262
- Lats1 (large tumor suppressor): Lats1<tm1Tx>/Lats1<tm1Tx> PMID:9988269
- Lepr (leptin receptor): Lepr<db-9J>/Lepr<db-9J>
- Meiosin (meiosis initiator): Meiosin<em1Keish>/Meiosin<em1Keish> PMID:32032549
- Nr2c2 (nuclear receptor subfamily 2, group C, member 2): Nr2c2<tm1Chc>/Nr2c2<tm1Chc> PMID:18174360
- Prkaa1 (protein kinase, AMP-activated, alpha 1 catalytic subunit): Prkaa1<tm1Sbj>/Prkaa1<tm1Sbj> PMID:35459945
- Rad21l (RAD21-like (S. pombe)): Rad21l<tm1Amp>/Rad21l<tm1Amp> PMID:21743440
- Rspo1 (R-spondin 1): Rspo1<tm1.1Ktom>/Rspo1<tm1.1Ktom> PMID:18250097
- Selenbp1 (selenium binding protein 1): Selenbp1<tm1Hyama>/Selenbp1<tm1Hyama> PMID:23500078
- Smc1b (structural maintenance of chromosomes 1B): Smc1b<m1Ham>/Smc1b<m1Ham> PMID:19491376
- Sod1 (superoxide dismutase 1, soluble): Sod1<tm1Leb>/Sod1<tm1Leb> PMID:9724058
- Spo11 (SPO11 initiator of meiotic double stranded breaks): Spo11<tm1.1Gvpc>/Spo11<tm3Rdco> PMID:23870400
- Stk35 (serine/threonine kinase 35): Stk35<tm1Kll>/Stk35<tm1Kll> PMID:29970477
- Syce1 (synaptonemal complex central element protein 1): Syce1<tm1Hgu>/Syce1<tm1Hgu> PMID:19247432
- Ubb (ubiquitin B): Ubb<tm1Rrk>/Ubb<tm1Rrk> PMID:18070917
- Zcchc8 (zinc finger, CCHC domain containing 8): Zcchc8<em1Sgao>/Zcchc8<em1Sgao> PMID:31747613
- Zcwpw1 (zinc finger, CW type with PWWP domain 1): Zcwpw1<em1Kliu>/Zcwpw1<em1Kliu> PMID:31453335
- Zfx (zinc finger protein X-linked): Zfx<tm1Dcp>/Zfx<tm1Dcp> PMID:9187153
- Zglp1 (zinc finger, GATA-like protein 1): Zglp1<tm1Eem>/Zglp1<tm1Eem> PMID:16982049

Further genes annotated to more specific terms (30):
Mcm8, Lhcgr, Immp2l, Esr2, Irs2, Slx4, Fshb, Egr1, Vdr, Gdf9, Kl, Apc, Fshr, Lhb, Arid5b, Foxl2, Ewsr1, Stra8, Taf4b, Cga, Kiss1r, Syce3, Fzd1, Cyp27b1, Csf2,
Npc1, Esr1, Vgf, Tbpl2, Kiss1

Phenotype: decreased mature ovarian follicle number
fewer than normal numbers of ovarian follicles that are ready for ovulation and present a blanched spot (the follicular stigma) where the graafian follicle is about to rupture on the surface of the ovary; a first maturation (meiotic) division of the primary oocyte usually occurs just prior to rupture of the follicle
Identifier: MP:0002682
Synonyms: decreased number of mature ovarian follicles; reduced mature ovarian follicle number; reduced number of mature ovarian follicles
Parent terms: is a abnormal ovarian follicle number; is a abnormal mature ovarian follicle morphology
Child terms with annotated genes: absent mature ovarian follicles (37)
